GOMF_DIACYLGLYCEROL_BINDING
Mus musculus, MSigDB 2026.2.Mm, GO molecular function

diacylglycerol binding

Exact source: GO:0019992

Members (14):
- Rasgrp1 (RAS guanyl releasing protein 1)
- Unc13b (unc-13 homolog B)
- Fitm1 (fat storage-inducing transmembrane protein 1)
- Fitm2 (fat storage-inducing transmembrane protein 2)
- Pltp (phospholipid transfer protein)
- Rasgrp3 (RAS, guanyl releasing protein 3)
- Dgat1 (diacylglycerol O-acyltransferase 1)
- Cdipt (CDP-diacylglycerol--inositol 3-phosphatidyltransferase)
- Unc13a (unc-13 homolog A)
- Dgkk (diacylglycerol kinase kappa)
- Trpc2 (transient receptor potential cation channel, subfamily C, member 2)
- Unc13c (unc-13 homolog C)
- Rasgrp4 (RAS guanyl releasing protein 4)
- Plin3 (perilipin 3)
